Set: NCIH2452
Species: Homo sapiens
Database: Harmonizome dataset CCLE Cell Line Gene Mutation Profiles
Description: disease: mesothelioma (Cell Line Ontology, CLO_0008077)
Set type: cell line
Association: gene-cell line associations by mutation of gene in cell line
Measurement: gene mutation by hybrid capture sequencing

Genes (69):
- AAK1 (AP2 associated kinase 1)
- ACACA (acetyl-CoA carboxylase alpha)
- ADAM17 (ADAM metallopeptidase domain 17)
- ADAM28 (ADAM metallopeptidase domain 28)
- ADGRG4 (adhesion G protein-coupled receptor G4)
- AKAP12 (A-kinase anchoring protein 12)
- ALPK1 (alpha kinase 1)
- ALPK2 (alpha kinase 2)
- BAP1 (BRCA1 associated deubiquitinase 1)
- BUB1B (BUB1 mitotic checkpoint serine/threonine kinase B)
- CACNB2 (calcium voltage-gated channel auxiliary subunit beta 2)
- CAMK2A (calcium/calmodulin dependent protein kinase II alpha)
- CDC42BPA (CDC42 binding protein kinase alpha)
- CDK11B (cyclin dependent kinase 11B)
- CEP43 (centrosomal protein 43)
- CLTCL1 (clathrin heavy chain like 1)
- CREB3L2 (cAMP responsive element binding protein 3 like 2)
- CYLD (CYLD lysine 63 deubiquitinase)
- DYRK1A (dual specificity tyrosine phosphorylation regulated kinase 1A)
- EP300 (EP300 lysine acetyltransferase)
- EPHA6 (EPH receptor A6)
- ETV1 (ETS variant transcription factor 1)
- FGFR3 (fibroblast growth factor receptor 3)
- FLI1 (Fli-1 proto-oncogene, ETS transcription factor)
- FMN2 (formin 2)
- FN1 (fibronectin 1)
- GRIA3 (glutamate ionotropic receptor AMPA type subunit 3)
- HNF1A (HNF1 homeobox A)
- ILK (integrin linked kinase)
- ISG15 (ISG15 ubiquitin like modifier)
- ITPR2 (inositol 1,4,5-trisphosphate receptor type 2)
- KAT6B (lysine acetyltransferase 6B)
- MAML2 (mastermind like transcriptional coactivator 2)
- MAML3 (mastermind like transcriptional coactivator 3)
- MAP3K14 (mitogen-activated protein kinase kinase kinase 14)
- MAPKAPK3 (MAPK activated protein kinase 3)
- MECOM (MDS1 and EVI1 complex locus)
- MSH3 (mutS homolog 3)
- MYO18B (myosin XVIIIB)
- NCAM1 (neural cell adhesion molecule 1)
- NCOA3 (nuclear receptor coactivator 3)
- NEK3 (NIMA related kinase 3)
- NPR1 (natriuretic peptide receptor 1)
- NR1H2 (nuclear receptor subfamily 1 group H member 2)
- NR3C1 (nuclear receptor subfamily 3 group C member 1)
- PAX3 (paired box 3)
- PDE4DIP (phosphodiesterase 4D interacting protein)
- PDK4 (pyruvate dehydrogenase kinase 4)
- PIK3C2G (phosphatidylinositol-4-phosphate 3-kinase catalytic subunit type 2 gamma)
- PMS2 (PMS1 homolog 2, mismatch repair system component)
- PRKCA (protein kinase C alpha)
- PRKDC (protein kinase, DNA-activated, catalytic subunit)
- PTPN1 (protein tyrosine phosphatase non-receptor type 1)
- PXDN (peroxidasin)
- RBL2 (RB transcriptional corepressor like 2)
- RPS6KB1 (ribosomal protein S6 kinase B1)
- RPS6KL1 (ribosomal protein S6 kinase like 1)
- SIK1 (salt inducible kinase 1)
- STK31 (serine/threonine kinase 31)
- TEC (tec protein tyrosine kinase)
- TMEM123 (transmembrane protein 123)
- TRIM33 (tripartite motif containing 33)
- TSC2 (TSC complex subunit 2)
- TTBK1 (tau tubulin kinase 1)
- TTN (titin)
- VEGFA (vascular endothelial growth factor A)
- VEGFC (vascular endothelial growth factor C)
- WNK4 (WNK lysine deficient protein kinase 4)
- ZMYM2 (zinc finger MYM-type containing 2)
